Organism: Homo sapiens
Source: Rat Genome Database disease ontology annotations
Further genes annotated only to more specific terms: 495
Evidence codes: EXP inferred from experiment; ISO sequence orthology

Genes annotated directly (21):
- PPARG (peroxisome proliferator activated receptor gamma): EXP from CTD PMID:21123845
- ASNS (asparagine synthetase (glutamine-hydrolyzing)): EXP from CTD PMID:17175557
- GDPD3 (glycerophosphodiester phosphodiesterase domain containing 3): EXP from CTD PMID:15342952
- TAGLN (transgelin): EXP from CTD PMID:15342952
- SREBF1 (sterol regulatory element binding transcription factor 1): ISO PMID:17524234
- HPN (hepsin): EXP from CTD PMID:15342952
- FADS2 (fatty acid desaturase 2): EXP from CTD PMID:21123845
- FNDC4 (fibronectin type III domain containing 4): EXP from CTD PMID:15342952
- DEPP1 (DEPP autophagy regulator 1): EXP from CTD PMID:15342952
- SLC2A3 (solute carrier family 2 member 3): EXP from CTD PMID:15342952
- SERPINA3 (serpin family A member 3): EXP from CTD PMID:15342952
- INHBE (inhibin subunit beta E): EXP from CTD PMID:17175557
- SREBF2 (sterol regulatory element binding transcription factor 2): ISO PMID:17524234
- FABP1 (fatty acid binding protein 1): EXP from CTD PMID:15342952
- AP1S1 (adaptor related protein complex 1 subunit sigma 1): EXP from CTD PMID:17175557
- NUPR1 (nuclear protein 1, transcriptional regulator): EXP from CTD PMID:17175557
- LSS (lanosterol synthase): EXP from CTD PMID:15342952
- SCD (stearoyl-CoA desaturase): EXP from CTD PMID:21123845
- ASAH1 (N-acylsphingosine amidohydrolase 1): EXP from CTD PMID:15342952
- NR0B2 (nuclear receptor subfamily 0 group B member 2): EXP from CTD PMID:15342952
- WIPI1 (WD repeat domain, phosphoinositide interacting 1): EXP from CTD PMID:15342952

Disease: lipid storage disease
A lysosomal storage disease that involves the accumulation of harmful amounts of lipids (fats) in some of the body's cells and tissues.
Identifier: DOID:9455
Synonyms: inborn lipid storage disorder; lipidoses; Lipidosis; lipoidosis; lipoid storage diseas; steatosis
Parent terms: is a lipid metabolism disorder; is a lysosomal storage disease
Child terms with annotated genes: Farber lipogranulomatosis (2); Chanarin-Dorfman syndrome (2); lysosomal acid lipase deficiency (2); mucolipidosis (9); Siddiqi syndrome (1); Sjogren-Larsson syndrome (2); neuronal ceroid lipofuscinosis (35); sphingolipidosis (52); xanthomatosis (7); Phospholipidosis (1); steatotic liver disease (420)
